GO term: cytolysis in another organism
Species: Danio rerio
Database: Gene Ontology annotations
Description: The killing by an organism of a cell in another organism by means of the rupture of cell membranes and the loss of cytoplasm.
Identifier: GO:0051715
Synonyms: cytolysis in other organism; cytolysis of cells of another organism
Parent terms: is a cytolysis; is a killing of cells of another organism
Aspect: biological process
Evidence codes: IEA electronic annotation

Genes annotated directly (1):
- apnl (actinoporin-like protein): involved in, IEA
